Organism: Homo sapiens
Source: Enrichr library Rummagene transcription factors
Set type: gene sets mined from supplementary tables of open-access papers
Resource: https://rummagene.com/

Genes (44):
CALD1 EVA1B SERTAD1 GAS7 CTNNAL1 CADM4 NR4A2 INSC SPARC NDRG1 SYNJ2 DENND2A SDC2 IDH2 COL1A1 FOSB COL16A1 FBLN2 KCNN4 IGFBP4 CSRNP1 VIM NOTCH1 RGCC IRF1
ATF3 PRSS35 GSN SEMA3B DMD SLC2A1 OAF ZFP36 RAMP2 PTPN13 LAMC1 ABHD4 JUNB DUSP1 TPP1 PDLIM4 METRNL PPP1R14C METRN

Gene set: PMC7940623-41467 2021 21725 MOESM11 ESM.xlsx-Extended Data Table 9 regulons-JUNB JUNB
Study: PMC7940623
